Organism: Mus musculus
Source: Mouse Genome Informatics, Mammalian Phenotype annotations of single-gene genotypes

Genes whose perturbation gives this phenotype (23):
- Ccp110 (centriolar coiled coil protein 110): Ccp110<tm1.2Asw>/Ccp110<tm1.2Asw> PMID:26965371
- Apaf1 (apoptotic peptidase activating factor 1): Apaf1<tm1Her>/Apaf1<tm1Her> PMID:10656767
- Casp9 (caspase 9): Casp9<tm1Mak>/Casp9<tm1Mak> PMID:9708736
- Trim71 (tripartite motif-containing 71): Trim71<Gt(XA144)Byg>/Trim71<Gt(XA144)Byg> PMID:19098426
- Cwh43 (cell wall biogenesis 43 C-terminal homolog): Cwh43<em1Mdj>/Cwh43<em1Mdj> PMID:33459505; Cwh43<em1Mdj>/Cwh43<+> PMID:33459505
- Bex3 (brain expressed X-linked 3): Bex3<em1Jjcar>/Bex3<em1Jjcar> PMID:33100228; Bex3<em2Jjcar>/Bex3<em2Jjcar> PMID:33100228
- Hsf1 (heat shock factor 1): Hsf1<tm1Ijb>/Hsf1<tm1Ijb> PMID:15183515
- Slc4a10 (solute carrier family 4, sodium bicarbonate cotransporter-like, member 10): Slc4a10<tm1.1Cahb>/Slc4a10<tm1.1Cahb> PMID:18165320
- Aga (aspartylglucosaminidase): Aga<tm1Pltn>/Aga<tm1Pltn> PMID:9425233
- Pak1ip1 (PAK1 interacting protein 1): Pak1ip1<mray>/Pak1ip1<mray> PMID:23935987
- Cep55 (centrosomal protein 55): Cep55<em1.1Hyli>/Cep55<em1.1Hyli> PMID:33475699
- Pax3 (paired box 3): Pax3<Sp>/Pax3<Sp>
- L1cam (L1 cell adhesion molecule): L1cam<tm1(tTA)Msch>/Y PMID:11164829
- nt (no turning deletion region): nt/nt PMID:9466889
- Cfap206 (cilia and flagella associated protein 206): Cfap206<tm1.2Gos>/Cfap206<tm1.2Gos> PMID:32376681
- Akt3 (Akt serine/threonine kinase 3): Akt3<tm1Hem>/Akt3<tm1Hem> PMID:15930105
- Plxnb2 (plexin B2): Plxnb2<tm1Rkun>/Plxnb2<tm1Rkun> PMID:17554007
- Foxj1 (forkhead box J1): Foxj1<tm1Slb>/Foxj1<tm1Slb> PMID:19906869
- Cdon (cell adhesion associated, oncogene regulated): Cdon<tm1Rsk>/Cdon<tm1Rsk> PMID:16648472; Cdon<tm2Rsk>/Cdon<tm2Rsk> PMID:16648472
- Htt (huntingtin): Htt<tm1Mem>/Htt<tm7Mem> PMID:9398841; Htt<tm6Mem>/Htt<tm8Mem> PMID:11709539
- Dscam (DS cell adhesion molecule): Dscam<del17>/Dscam<del17> PMID:21904980
- Wasf2 (WASP family, member 2): Wasf2<tm1Fwa>/Wasf2<tm1Fwa> PMID:12853475
- Vangl2 (VANGL planar cell polarity 2): Vangl2<Lp>/Vangl2<+> PMID:4230658

Further genes annotated to more specific terms (267):
Wdfy3, Jam3, Ube3b, Ccdc88c, Sec23a, Nosip, Chl1, Lpo, Ift172, Wasf1, Bbs4, Clcn3, Gsx2, Ppard, Coro1c, Bbs7, Atf2, Mcidas, Sspo, Anp32b, Ak9, Tsku, Bbs1, Smpd1, Llgl1,
Nfix, Prickle1, Luzp1, Immt, Dlg5, Tgif1, Bicd2, Ccno, Myo9a, Chd7, Slc17a6, Dpcd, Ncoa6, Thap11, Ccdc39, Prnp, Foxc1, Dnaaf2, Ak8, Zc3h14, Kif2a, Smarcb1, Katnip, Thap1, Chtop,
Sox2, Tubb2b, Mkks, Col18a1, Kdm4b, Clxn, Patz1, Efhc1, Arl2bp, Otp, Nfib, Mboat7, Aspm, Trip6, Basp1, Bbs5, Eif4h, Pcnt, Ank2, Drc2, Lbr, Dnah5, Napa, Spef2, En1,
Lrrc4b, Phgdh, E2f5, Col4a1, Ncor1, Map1b, Dll3, Stra6, Bloc1s2, Ppm1l, Morc2a, st, Nfia, Erbb3, Msx1, Pole4, Gbx2, Cfap54, Ptpn20, Odad3, Lats2, Eml1, Rfx4, Chmp1a, Pik3r2,
Fgfrl1, Usp18, Ncald, Scn8a, Opa1, Kif6, Ssr2, p23-ST1, Psap, Hsf2, Zic5, Kptn, Nr2e1, Psen1, Slc29a4, Emx2, Ptpn9, Pde11a, Npas3, Nrdc, Pkd1, B4galt2, Slc25a19, Brd2, Rps6ka5,
Pdcd6ip, Arfgef1, Slc25a12, Rps7, Bbs2, Prdm16, Fkrp, Atp1b2, Zfp423, Atxn1, Gdf7, Dag1, Msi1, Otx1, Cacna1c, Rb1, Adamts3, Arid1b, Ccr6, Psph, Zmynd10, Efcab3, Manba, Atat1, Nme7,
Ccdc85c, Asah1, Nek1, Atp6ap1, Gldc, Adgra2, Hsd17b2, Tal2, Tead1, inad, Lipa, Aff3, Cd247, Chn1, Tdo2, Pax2, Arx, Lhx5, Rnd3, Celsr2, Mks1, Hoatz, Arl6, Myh10, Arhgap35,
Vac14, Trim67, Sdccag8, Kidins220, Zic2, Slx4, Vcl, Spag17, Arnt2, Kdm2b, Ak7, Wdr11, Srgap3, Tmco1, Smarcc1, Asns, Rala, Cfap70, Hydin, Scrib, Fscn1, Mapk8ip3, Acvrl1, Sh3pxd2a, Mdm4,
Trp53bp2, Rsph9, Kif19a, Pcp4, Cp, Flvcr2, Trappc9, Atxn1l, Ophn1, Csf1r, Tuba1a, Fzd3, Cilk1, Sox3, Dnaaf5, Uchl5, Cfap43, Lrp2, Mycbp2, Dmrta2, Cdk5rap2, Igf2bp1, ckr, Id4, Tmem67,
Strada, Aspa, Fes, Cables1, Ap4e1, Clip2, Wt, B9d2, Gli3, Spag6l, Itgb1, Dnai1, Fgfr2, Cetn2, Itgb8, Dennd1a, Otc, Cdk5r1, Pros1, Rpgrip1l, Pomgnt1, Neu1, hy1, Gmnc, Tet1,
Ulk4, Otx2, Pfdn5, Marcks, Dhcr7, Vax1, Lrp8, Trp73, Hfe, Fuz, Lztfl1, Arhgap5, Marcksl1, Pafah1b1, Sptan1, Jhy, Phox2b

Phenotype: abnormal brain ventricle morphology
any structural anomaly of the system of four communicating cavities within the brain that are continuous with the central canal of the spinal cord
Identifier: MP:0000822
Synonyms: abnormal cerebral ventricle morphology
Parent terms: is a abnormal brain ventricular system morphology
Child terms with annotated genes: abnormal lateral ventricle morphology (166); abnormal third ventricle morphology (80); abnormal fourth ventricle morphology (28); abnormal brain ependyma morphology (37); dilated brain ventricle (95); absent brain ventricles (2); brain ventricle stenosis (5); abnormal brain ventricle size (162); abnormal tela choroidea morphology (48)
